Gene set: Fetal Development-L2-Eye-Horizontal Cells
Species: Homo sapiens
Database: Enrichr library Azimuth 2023
Set type: marker genes of a cell type
Resource: https://azimuth.hubmapconsortium.org/

Genes (9):
TNR TFAP2B RORB MEGF10 ONECUT1 ONECUT2 CNTN4 MEGF11 CACNG3
